microRNA set: c-di-GMP signaling (GO:0061939)
Species: Mus musculus
Database: miEAA, GO Annotations indirect mature

microRNAs (4):
- mmu-miR-135a-5p
- mmu-miR-135b-5p
- mmu-miR-335-3p
- mmu-miR-543-3p
